Set: PMVK
Species: Homo sapiens
Database: Enrichr library BioPlex 2017
Set type: proteins that physically interact with the named protein or belong to its complex
Resource: http://bioplex.hms.harvard.edu/

Genes (15):
RDH12, NPPA, FGB, MBD5, SLC25A35, FYTTD1, NKD2, SNRNP27, ODAPH, FSD1, ARL6IP6, SCNM1, GTF2E2, SETD3, SLC25A32
